tetrahydrofolylpolyglutamate synthase activity (GO:0004326)
Homo sapiens, miEAA, GO Annotations indirect mature

microRNAs (18):
hsa-miR-4286, hsa-miR-4740-3p, hsa-miR-874-5p, hsa-miR-6807-5p, hsa-miR-365a-5p, hsa-miR-8052, hsa-miR-222-3p, hsa-miR-4758-3p, hsa-miR-124-3p, hsa-miR-140-3p, hsa-miR-4438, hsa-miR-149-5p, hsa-miR-6778-3p, hsa-miR-7151-3p, hsa-miR-449b-3p, hsa-miR-4677-3p, hsa-miR-365b-5p, hsa-miR-3199
